Organism: Danio rerio
Source: FishEnrichr library GO Biological Process GeneRIF Predicted zscore
Set type: genes predicted for the term from their co-expression with genes already linked to it

Genes (62):
aicda, apela, asz1, aurka, aurkb, avd, bmb, bmp15, ccm2, ccne1, cdkl1, cenpw, cep72, cers1, cetn4, cfap53, cnot8, cnpy1, cxcr2, cyp19a1a, daw1, dmrt1, dnaaf4, drc4, elavl2,
fdx1b, foxj1a, gdf3, gdf9, ghrl, gsdf, ifng1r, ift54, ift56, kcnn1b, kif17, kiss2, mespba, mustn1a, ncaph, ncln, nusap1, ocrl, odad3, ofd1, pdx1, pgr, piwil2, plk1, psenen,
pth1a, pth4, rnpc3, ruvbl1, slc2a10, smad3b, smad5, sycp1, tbp, trappc11, twsg1a, unga

Set: regulation of mRNA modification (GO:0090365)
